Set: vacuoles
Species: Homo sapiens
Database: Harmonizome dataset GeneRIF Biological Term Annotations
Set type: biological term
Association: gene-biological term associations from literature-supported statements describing functions of genes
Measurement: association by literature curation

Genes (24):
APP, DNAJB2, VAMP7, TARDBP, LMNA, MTOR, MAPK14, MAP1LC3A, SOD2, FKRP, BECN1, KIF1A, VCP, CLN3, SOD1, EMD, RAB32, MLC1, SNX3, CFTR, RABEP1, RAB7A, GNE, ARL8B
